# Vestibular_hair_cell

Organism: Homo sapiens
Source: Enrichr library Jensen TISSUES
Set type: genes or proteins expressed in a tissue or cell type
Resource: http://tissues.jensenlab.org/

Genes (27):
- ATOH1 (atonal bHLH transcription factor 1)
- CDH23 (cadherin related 23)
- CHRNA4 (cholinergic receptor nicotinic alpha 4 subunit)
- CHRNA9 (cholinergic receptor nicotinic alpha 9 subunit)
- CIB2 (calcium and integrin binding family member 2)
- CNGA3 (cyclic nucleotide gated channel subunit alpha 3)
- ENTPD6 (ectonucleoside triphosphate diphosphohydrolase 6)
- EPS8L2 (EPS8 signaling adaptor L2)
- GRXCR1 (glutaredoxin and cysteine rich domain containing 1)
- HSA-MIR-135B-5P
- I6L893
- KCNQ4 (potassium voltage-gated channel subfamily Q member 4)
- KNCN (kinocilin)
- MYO1C (myosin IC)
- MYO1E (myosin IE)
- NPTXR (neuronal pentraxin receptor)
- OC90 (otoconin 90)
- OTOF (otoferlin)
- PCDH15 (protocadherin related 15)
- POU4F3 (POU class 4 homeobox 3)
- PRICKLE2 (prickle planar cell polarity protein 2)
- PTPRQ (protein tyrosine phosphatase receptor type Q)
- PTPRR (protein tyrosine phosphatase receptor type R)
- STT3A (STT3 oligosaccharyltransferase complex catalytic subunit A)
- SYBU (syntabulin)
- TMC1 (transmembrane channel like 1)
- TMC2 (transmembrane channel like 2)
